Relations of Homo sapiens SGMS1 in MSigDB transcription factor motif sets, through Pathway Commons

SGMS1 has its expression controlled by JUN; MAFG; MYOD1; NFE2; NFE2L1; STAT3; TCF3; TFAP4.